Relations of Homo sapiens RPL31 in curated interaction databases, through Pathway Commons (part 1 of 2)

RPL31 interacts with AAR2 (BioGRID) [PMID 28515276]; AATF (BioGRID) [PMID 31363146, 33961781, 34079125]; ABT1 (BioGRID) [PMID 33961781]; ACE2 (BioGRID) [PMID 36057605]; ACIN1 (BioGRID) [PMID 35831314]; ACO2 (BioGRID) [PMID 27684187]; ADARB1 (BioGRID) [PMID 33961781]; ADNP (IntAct/BioGRID) [PMID 30021884]; ADSS2 (BioGRID) [PMID 27684187]; AGO1 (IntAct) [PMID 17932509]; AGO2 (IntAct) [PMID 17932509]; AGR2 (BioGRID) [PMID 30575818]; AHSA1 (BioGRID) [PMID 26693507]; ANKRD11 (BioGRID) [PMID 34079125]; ANLN (BioGRID) [PMID 31586073]; ANP32E (BioGRID) [PMID 34079125]; APOBEC3D (BioGRID) [PMID 33961781]; APOBEC3F (BioGRID) [PMID 33961781]; APP (BioGRID) [PMID 21244100, 21832049]; ARK2N (BioGRID) [PMID 34079125]; ARL10 (BioGRID) [PMID 35844135]; ARPC1B (BioGRID) [PMID 36380368]; ARRB2 (IntAct/BioGRID) [PMID 17620599]; ASF1B (IntAct/BioGRID) [PMID 17353931]; ATAD5 (BioGRID) [PMID 34079125].
RPL31 interacts with ATG13 (BioGRID) [PMID 35271311]; ATG4B (BioGRID) [PMID 35271311]; AURKB (BioGRID) [PMID 31586073]; BAP1 (BioGRID) [PMID 35446349]; BAZ2A (BioGRID) [PMID 33961781]; BBX (BioGRID) [PMID 34079125]; BCLAF1 (BioGRID) [PMID 35831314]; BIRC3 (BioGRID) [PMID 30948266]; BLM (BioGRID) [PMID 34079125]; BLVRB (IntAct/BioGRID) [PMID 21988832]; BMI1 (IntAct) [PMID 34316702]; BMP4 (BioGRID) [PMID 27684187]; BMS1 (BioGRID) [PMID 33961781, 34079125]; BOP1 (BioGRID) [PMID 34079125]; BRCA1 (BioGRID) [PMID 11746496, 26831064]; BRD2 (BioGRID) [PMID 34079125]; BRD3 (BioGRID) [PMID 34079125]; BRD4 (BioGRID) [PMID 31239290]; BRIX1 (BioGRID) [PMID 33961781, 34079125]; BTF3 (BioGRID) [PMID 33644029, 34079125]; BTF3L4 (BioGRID) [PMID 34079125]; BTRC (BioGRID) [PMID 36199071]; BUD13 (BioGRID) [PMID 33961781, 34079125]; BUD31 (BioGRID) [PMID 34079125]; C18orf21 (BioGRID) [PMID 34079125].
RPL31 interacts with C1orf131 (BioGRID) [PMID 34079125]; C1orf35 (BioGRID) [PMID 33961781, 34079125]; CACNA1A (IntAct/BioGRID) [PMID 21078624]; CAND1 (IntAct/BioGRID) [PMID 21145461]; CAPRIN1 (BioGRID) [PMID 35271311]; CAPZB (BioGRID) [PMID 35271311]; CAVIN1 (BioGRID) [PMID 35831314]; CC2D1A (BioGRID) [PMID 35831314]; CCDC137 (BioGRID) [PMID 33961781, 34079125]; CCDC47 (BioGRID) [PMID 34079125]; CCDC59 (BioGRID) [PMID 33961781]; CCDC86 (BioGRID) [PMID 33961781]; CCNF (BioGRID) [PMID 33729478, 36114006]; CD81 (BioGRID) [PMID 23463506]; CDC5L (IntAct) [PMID 20467437]; CDK11A (BioGRID) [PMID 34079125]; CDK2 (BioGRID) [PMID 21319273]; CDK9 (BioGRID) [PMID 26209609]; CEBPZ (BioGRID) [PMID 34079125]; CENPC (BioGRID) [PMID 34079125]; CEP250 (BioGRID) [PMID 23443559]; CEP63 (IntAct) [PMID 35709258]; CEP76 (BioGRID) [PMID 23443559]; CFTR (IntAct) [PMID 29924966, 36012204]; CHAT (IntAct) [PMID 32814053].
RPL31 interacts with CHD3 (BioGRID) [PMID 28977666]; CHD4 (BioGRID) [PMID 28977666]; CHERP (BioGRID) [PMID 33961781]; CHMP4B (BioGRID) [PMID 31586073]; CHMP4C (BioGRID) [PMID 31586073]; CIT (BioGRID) [PMID 31586073]; CKAP4 (BioGRID) [PMID 34079125]; CLEC14A (BioGRID) [PMID 23979707]; CMSS1 (BioGRID) [PMID 34079125]; CNBP (IntAct/BioGRID) [PMID 17353931]; COIL (BioGRID) [PMID 34079125]; COPS5 (IntAct/BioGRID) [PMID 21145461]; COPS6 (IntAct/BioGRID) [PMID 21145461]; CRKL (IntAct/BioGRID) [PMID 21988832]; CSNK2A1 (BioGRID) [PMID 35271311]; CTBP1 (IntAct) [PMID 31041561]; CTCF (IntAct/BioGRID) [PMID 24725430, 30459231, 33961781, 35271311]; CTNNB1 (BioGRID) [PMID 27684187]; CUL1 (IntAct/BioGRID) [PMID 21145461]; CUL2 (IntAct/BioGRID) [PMID 21145461]; CUL3 (IntAct/BioGRID) [PMID 21145461, 35563538]; CUL4B (IntAct/BioGRID) [PMID 21145461]; CUL5 (IntAct/BioGRID) [PMID 21145461]; CYLD (BioGRID) [PMID 27591049]; DCAF8 (BioGRID) [PMID 35831314].
RPL31 interacts with DDRGK1 (BioGRID) [PMID 32807901]; DDX10 (BioGRID) [PMID 33961781, 34079125]; DDX18 (BioGRID) [PMID 34079125]; DDX21 (BioGRID) [PMID 22939629, 34079125, 35271311]; DDX24 (BioGRID) [PMID 34079125, 35864588]; DDX27 (BioGRID) [PMID 26344197, 33961781, 34079125]; DDX31 (BioGRID) [PMID 33961781, 34079125]; DDX41 (BioGRID) [PMID 34079125]; DDX49 (BioGRID) [PMID 34079125]; DDX5 (BioGRID) [PMID 34079125]; DDX50 (BioGRID) [PMID 33961781, 34079125]; DDX52 (BioGRID) [PMID 34079125]; DDX54 (BioGRID) [PMID 34079125]; DDX55 (BioGRID) [PMID 34079125]; DDX56 (IntAct/BioGRID) [PMID 17353931, 34079125]; DDX6 (BioGRID) [PMID 35271311]; DHX15 (BioGRID) [PMID 22939629]; DHX16 (BioGRID) [PMID 33961781]; DHX33 (BioGRID) [PMID 34079125]; DHX36 (BioGRID) [PMID 33961781]; DHX37 (BioGRID) [PMID 34079125]; DHX57 (BioGRID) [PMID 33961781]; DHX8 (BioGRID) [PMID 33961781, 34079125]; DHX9 (BioGRID) [PMID 22939629]; DIMT1 (BioGRID) [PMID 33961781].
RPL31 interacts with DKC1 (BioGRID) [PMID 33961781, 34079125]; DNTTIP2 (BioGRID) [PMID 34079125]; DRG1 (BioGRID) [PMID 35271311]; DUX4 (IntAct/BioGRID) [PMID 26816005]; E2F6 (BioGRID) [PMID 34079125]; EBNA1BP2 (BioGRID) [PMID 22939629, 34079125]; ECT2 (BioGRID) [PMID 31586073]; EDF1 (BioGRID) [PMID 34079125]; EED (BioGRID) [PMID 24457600]; EEF1A1 (BioGRID) [PMID 22939629]; EEF2 (BioGRID) [PMID 22939629]; EFTUD2 (BioGRID) [PMID 28515276]; EIF1B (IntAct) [PMID 17353931]; EIF2S3 (BioGRID) [PMID 35271311]; EIF3B (BioGRID) [PMID 35271311]; EIF4A3 (BioGRID) [PMID 22939629]; EIF4B (BioGRID) [PMID 29228324]; EIF4ENIF1 (BioGRID) [PMID 34133714]; EIF5 (BioGRID) [PMID 35271311]; EIF6 (BioGRID) [PMID 22939629, 26344197]; ELOA (BioGRID) [PMID 34079125]; EMC4 (BioGRID) [PMID 35271311]; EMC8 (BioGRID) [PMID 35271311]; EMC9 (BioGRID) [PMID 35271311]; ENY2 (BioGRID) [PMID 35271311].
RPL31 interacts with EPB41L4B (BioGRID) [PMID 33961781]; EPB41L5 (BioGRID) [PMID 33961781]; ERCC5 (BioGRID) [PMID 34079125]; ESF1 (BioGRID) [PMID 34079125]; ETFA (BioGRID) [PMID 34079125]; EWSR1 (IntAct/BioGRID/HPRD) [PMID 16189514, 24999758]; EXOSC10 (BioGRID) [PMID 34079125]; EXOSC9 (BioGRID) [PMID 34079125]; EZH2 (BioGRID) [PMID 36517590]; FAM111A (BioGRID) [PMID 33961781]; FAM120A (BioGRID) [PMID 33961781]; FAM50A (BioGRID) [PMID 34079125]; FANCD2 (BioGRID) [PMID 31180492]; FANCI (BioGRID) [PMID 34079125]; FARS2 (BioGRID) [PMID 33961781]; FAU (IntAct) [PMID 25901680, 29143818]; FBL (IntAct/BioGRID) [PMID 29568061]; FBP1 (BioGRID) [PMID 32041737]; FBXW7 (BioGRID) [PMID 33658012]; FCF1 (BioGRID) [PMID 33961781]; FEN1 (BioGRID) [PMID 34079125]; FGFR3 (IntAct) [PMID 32814053]; FN1 (IntAct/BioGRID) [PMID 19738201]; FOLR1 (BioGRID) [PMID 34185411]; FOXO1 (BioGRID) [PMID 36964488].
RPL31 interacts with FRG1 (BioGRID) [PMID 34079125]; FTSJ3 (BioGRID) [PMID 26344197, 34079125]; FZR1 (BioGRID) [PMID 33306668]; G3BP1 (IntAct/BioGRID) [PMID 34901782, 35271311]; G3BP2 (IntAct/BioGRID) [PMID 34901782, 35271311]; GABARAP (IntAct) [PMID 20562859]; GABARAPL1 (IntAct) [PMID 20562859]; GABARAPL2 (IntAct) [PMID 20562859]; GADD45GIP1 (BioGRID) [PMID 33961781]; GLYR1 (BioGRID) [PMID 33961781]; GNL2 (BioGRID) [PMID 33961781, 34079125]; GNL3 (BioGRID) [PMID 34079125]; GNL3L (BioGRID) [PMID 34079125]; GPATCH4 (BioGRID) [PMID 33961781, 34079125]; GPR20 (IntAct/BioGRID) [PMID 21988832]; GRB2 (IntAct) [PMID 12577067]; GRB7 (IntAct/BioGRID) [PMID 31980649, 34718347]; GRWD1 (BioGRID) [PMID 29991511]; GSN (IntAct) [PMID 32814053]; GSPT1 (BioGRID) [PMID 35271311]; GTF2F1 (BioGRID) [PMID 34079125]; GTF2F2 (BioGRID) [PMID 34079125]; GTPBP4 (BioGRID) [PMID 33961781, 34079125]; H1-10 (BioGRID) [PMID 34079125]; H1-2 (IntAct/BioGRID) [PMID 30021884, 34079125].
RPL31 interacts with H1-3 (BioGRID) [PMID 33961781]; H1-4 (BioGRID) [PMID 33961781, 34079125]; H1-5 (BioGRID) [PMID 33961781]; H1-6 (BioGRID) [PMID 33961781]; H2AC11 (BioGRID) [PMID 33961781]; H2AC13 (BioGRID) [PMID 33961781]; H2AC15 (BioGRID) [PMID 33961781]; H2AC16 (BioGRID) [PMID 33961781]; H2AC17 (BioGRID) [PMID 33961781]; H2AC21 (BioGRID) [PMID 33961781]; H2AC4 (BioGRID) [PMID 33961781]; H2AC8 (BioGRID) [PMID 33961781]; H3C1 (IntAct/BioGRID) [PMID 26527279, 29568061]; H3C10 (IntAct/BioGRID) [PMID 26527279, 29568061]; H3C11 (IntAct/BioGRID) [PMID 26527279, 29568061]; H3C12 (IntAct/BioGRID) [PMID 26527279, 29568061]; H3C2 (IntAct/BioGRID) [PMID 26527279, 29568061]; H3C3 (IntAct/BioGRID) [PMID 26527279, 29568061]; H3C4 (IntAct/BioGRID) [PMID 26527279, 29568061]; H3C6 (IntAct/BioGRID) [PMID 26527279, 29568061]; H3C7 (IntAct/BioGRID) [PMID 26527279, 29568061]; H3C8 (IntAct/BioGRID) [PMID 26527279, 29568061]; H4C1 (BioGRID) [PMID 30804502]; H4C11 (BioGRID) [PMID 30804502]; H4C12 (BioGRID) [PMID 30804502].
RPL31 interacts with H4C13 (BioGRID) [PMID 30804502]; H4C14 (BioGRID) [PMID 30804502]; H4C15 (BioGRID) [PMID 30804502]; H4C16 (BioGRID) [PMID 30804502]; H4C2 (BioGRID) [PMID 30804502]; H4C3 (BioGRID) [PMID 30804502]; H4C4 (BioGRID) [PMID 30804502]; H4C5 (BioGRID) [PMID 30804502]; H4C6 (BioGRID) [PMID 30804502]; H4C8 (BioGRID) [PMID 30804502]; H4C9 (BioGRID) [PMID 30804502]; HDAC6 (BioGRID) [PMID 35676659]; HEATR1 (BioGRID) [PMID 34079125]; HELLS (BioGRID) [PMID 34079125]; HEXIM1 (BioGRID) [PMID 29845934]; HMGB1 (IntAct/BioGRID) [PMID 29721183]; HMGB2 (BioGRID) [PMID 35271311]; HMGN2 (BioGRID) [PMID 34079125]; HNF4A (BIND) [PMID 14988562]; HNRNPAB (BioGRID) [PMID 34079125]; HNRNPC (BioGRID) [PMID 34079125]; HNRNPK (IntAct) [PMID 16518874]; HNRNPM (BioGRID) [PMID 22939629]; HNRNPR (BioGRID) [PMID 22939629]; HSPA5 (BioGRID) [PMID 36042349].
RPL31 interacts with HSPA8 (BioGRID) [PMID 32687490]; HTT (IntAct) [PMID 32814053]; ICAM1 (BioGRID) [PMID 23463506]; IFIT2 (IntAct/BioGRID) [PMID 21642987]; IGF1R (IntAct) [PMID 31585087]; IGF2BP3 (BioGRID) [PMID 35031058]; IGSF8 (BioGRID) [PMID 23463506]; IK (BioGRID) [PMID 34079125]; IKBKE (IntAct) [PMID 17353931]; IL7R (BioGRID) [PMID 23151878]; ILF2 (BioGRID) [PMID 22939629]; ILF3 (BioGRID) [PMID 22939629, 34079125, 35271311]; IMP3 (BioGRID) [PMID 33961781]; IMP4 (BioGRID) [PMID 33961781]; INO80B (BioGRID) [PMID 28561026]; INS (BioGRID) [PMID 32457219]; IPO5 (BioGRID) [PMID 34079125]; IPO7 (BioGRID) [PMID 34079125]; ISG20L2 (BioGRID) [PMID 34079125]; ITFG1 (BioGRID) [PMID 25437307]; IWS1 (BioGRID) [PMID 34079125]; JUN (IntAct) [PMID 25609649]; KBTBD6 (BioGRID) [PMID 33961781]; KIAA1143 (BioGRID) [PMID 34079125]; KIF14 (BioGRID) [PMID 31586073].
RPL31 interacts with KIF20A (BioGRID) [PMID 31586073]; KIF23 (BioGRID) [PMID 31586073]; KIN (BioGRID) [PMID 34079125]; KLF16 (IntAct/BioGRID) [PMID 35140242]; KMT5A (IntAct/BioGRID) [PMID 24981860]; KNOP1 (BioGRID) [PMID 33961781, 34079125]; KRAS (BioGRID) [PMID 27684187]; KRI1 (BioGRID) [PMID 33961781, 34079125]; KRR1 (BioGRID) [PMID 33961781, 34079125]; LARP1 (BioGRID) [PMID 33961781]; LARP1B (BioGRID) [PMID 33961781]; LARP7 (BioGRID) [PMID 26725010, 29845934, 33961781, 34079125]; LAS1L (BioGRID) [PMID 34079125]; LENG8 (BioGRID) [PMID 34079125]; LEO1 (BioGRID) [PMID 35831314]; LIG3 (BioGRID) [PMID 34079125]; LIN28A (IntAct/BioGRID) [PMID 24981860, 33961781, 34816099]; LLPH (BioGRID) [PMID 34079125]; LOXL2 (BioGRID) [PMID 31409639]; LRRC59 (BioGRID) [PMID 34079125]; LRRK2 (IntAct) [PMID 31046837]; LTV1 (BioGRID) [PMID 33961781]; LUC7L (BioGRID) [PMID 33961781]; LYAR (IntAct/BioGRID) [PMID 17353931, 26344197, 34079125]; MAGEB2 (IntAct/BioGRID) [PMID 17353931, 33961781].
RPL31 interacts with MAK16 (BioGRID) [PMID 33961781, 34079125]; MAP1LC3A (IntAct) [PMID 20562859]; MAPT (IntAct) [PMID 26269332, 35063084]; MAX (BIND) [PMID 12808131]; MCM10 (BioGRID) [PMID 34079125]; MCM2 (BioGRID) [PMID 25963833]; MDM2 (BioGRID) [PMID 33961781]; MEN1 (BioGRID) [PMID 35850772]; MEPCE (BioGRID) [PMID 29845934, 34079125]; METAP2 (BioGRID) [PMID 35271311]; METTL14 (IntAct/BioGRID) [PMID 29507755]; METTL17 (BioGRID) [PMID 33961781]; MFAP1 (BioGRID) [PMID 34079125]; MKI67 (BioGRID) [PMID 34079125]; MKRN1 (BioGRID) [PMID 31640799]; MOGS (BioGRID) [PMID 22939629]; MOV10 (BioGRID) [PMID 22939629]; MPHOSPH10 (BioGRID) [PMID 33961781, 34079125]; MRPL13 (BioGRID) [PMID 33961781]; MRPL16 (BioGRID) [PMID 33961781]; MRPS14 (BioGRID) [PMID 33961781]; MRPS17 (BioGRID) [PMID 33961781]; MRTO4 (BioGRID) [PMID 22939629]; MSX2 (BioGRID) [PMID 35356984]; MTCH2 (BioGRID) [PMID 27684187].
RPL31 interacts with MTREX (BioGRID) [PMID 34079125]; MYBBP1A (BioGRID) [PMID 34079125]; MYC (BIND/BioGRID) [PMID 12808131, 29467282, 35013218, 36424410]; MYCN (BioGRID) [PMID 35013218]; NAA15 (IntAct) [PMID 15496142]; NAA35 (BioGRID) [PMID 34079125]; NACA (BioGRID) [PMID 34079125]; NAP1L1 (BioGRID) [PMID 22939629]; NAP1L4 (BioGRID) [PMID 34079125]; NAT10 (BioGRID) [PMID 33961781, 34079125]; NCAPD3 (BioGRID) [PMID 34079125]; NCAPH (BioGRID) [PMID 35271311]; NCBP3 (BioGRID) [PMID 34079125]; NCL (BioGRID) [PMID 27049334, 34079125]; NEDD8 (IntAct/BioGRID) [PMID 18274552, 21145461]; NEPRO (BioGRID) [PMID 34079125]; NFX1 (BioGRID) [PMID 31059266]; NGDN (BioGRID) [PMID 33961781, 34079125]; NGRN (BioGRID) [PMID 33961781]; NIFK (BioGRID) [PMID 22939629, 26344197, 33961781, 34079125]; NKAPD1 (BioGRID) [PMID 34079125]; NKRF (BioGRID) [PMID 33961781, 34079125]; NMT1 (BioGRID) [PMID 34079125]; NOC2L (BioGRID) [PMID 34079125]; NOC3L (BioGRID) [PMID 34079125].
RPL31 interacts with NOC4L (BioGRID) [PMID 33961781]; NOL10 (BioGRID) [PMID 33961781, 34079125]; NOL11 (BioGRID) [PMID 34079125]; NOL12 (BioGRID) [PMID 33961781]; NOL6 (BioGRID) [PMID 34079125]; NOL8 (BioGRID) [PMID 34079125]; NOL9 (BioGRID) [PMID 34079125]; NOLC1 (BioGRID) [PMID 34079125, 35831314]; NOM1 (BioGRID) [PMID 34079125]; NOP14 (BioGRID) [PMID 33961781, 34079125]; NOP16 (BioGRID) [PMID 33961781]; NOP2 (BioGRID) [PMID 34079125]; NOP53 (BioGRID) [PMID 33961781, 34079125]; NOP56 (BioGRID) [PMID 12777385, 22939629, 34079125]; NOP58 (BioGRID) [PMID 34079125]; NOS2 (BioGRID) [PMID 23438482]; NPM1 (BioGRID) [PMID 34079125, 35271311]; NPM3 (BioGRID) [PMID 34079125]; NR2C2 (BioGRID) [PMID 30463901]; NSA2 (BioGRID) [PMID 33961781]; NSD1 (BioGRID) [PMID 34079125]; NSD2 (BioGRID) [PMID 34079125]; NSD3 (BioGRID) [PMID 34079125]; NUDCD2 (BioGRID) [PMID 32665550]; NUP188 (BioGRID) [PMID 34079125].
RPL31 interacts with NVL (BioGRID) [PMID 34079125]; PABPC4L (BioGRID) [PMID 33961781]; PAF1 (BioGRID) [PMID 34079125]; PAK1IP1 (BioGRID) [PMID 33961781]; PAK4 (IntAct) [PMID 29100370]; PAN2 (BioGRID) [PMID 23398456]; PARN (BioGRID) [PMID 34079125]; PCBP1 (BioGRID) [PMID 27684187]; PDCD11 (BioGRID) [PMID 34079125]; PDS5B (BioGRID) [PMID 34079125]; PDZD8 (BioGRID) [PMID 35271311]; PES1 (BioGRID) [PMID 26344197, 34079125]; PFKP (BioGRID) [PMID 34079125]; PHB1 (BioGRID) [PMID 27025967]; PHF10 (BioGRID) [PMID 34079125]; PHF2 (BioGRID) [PMID 34079125]; PHF8 (BioGRID) [PMID 34079125]; PIH1D1 (BioGRID) [PMID 28515276]; PINX1 (IntAct/BioGRID) [PMID 17353931, 34079125]; PLEKHA4 (BioGRID) [PMID 31091453]; POLR1E (BioGRID) [PMID 34079125]; POP1 (BioGRID) [PMID 33961781, 34079125]; POU2F1 (BioGRID) [PMID 27465491]; POU5F1 (BioGRID) [PMID 21151833]; PPAN (BioGRID) [PMID 33961781, 34079125].
RPL31 interacts with PPIL2 (BioGRID) [PMID 34079125]; PPM1G (BioGRID) [PMID 34079125]; PPP1CC (BioGRID) [PMID 30344098]; PRC1 (BioGRID) [PMID 31586073]; PRDM10 (BioGRID) [PMID 33961781]; PRDM15 (BioGRID) [PMID 33961781]; PRKAB1 (IntAct) [PMID 17353931]; PRKAB2 (IntAct) [PMID 24625528]; PRKN (BioGRID) [PMID 32929329, 35256949]; PRKRA (BioGRID) [PMID 33961781]; PRPF3 (BioGRID) [PMID 34079125]; PRPF31 (BioGRID) [PMID 34079125]; PRPF6 (BioGRID) [PMID 34079125]; PRPF8 (BioGRID) [PMID 28515276]; PRR3 (BioGRID) [PMID 33961781]; PSME2 (BioGRID) [PMID 34079125]; PSPC1 (BioGRID) [PMID 35271311]; PSTPIP1 (IntAct/BioGRID) [PMID 17353931]; PTDSS1 (BioGRID) [PMID 34079125]; PTEN (BioGRID) [PMID 26561776, 31685992]; PTPRC (IntAct) [PMID 31585087]; PUM3 (BioGRID) [PMID 34079125]; PURA (BioGRID) [PMID 33961781]; PURB (BioGRID) [PMID 33961781]; RACK1 (IntAct/BioGRID) [PMID 25901680, 29143818, 35271311].
RPL31 interacts with RAD18 (BioGRID) [PMID 34079125]; RAD51 (IntAct/BioGRID) [PMID 24981860]; RADX (BioGRID) [PMID 34079125]; RALY (BioGRID) [PMID 34079125]; RANBP9 (BioGRID) [PMID 35833506]; RARA (BioGRID) [PMID 34079125, 35271311]; RBM19 (BioGRID) [PMID 33961781, 34079125]; RBM28 (BioGRID) [PMID 34079125]; RBM34 (BioGRID) [PMID 34079125]; RBM39 (BioGRID) [PMID 28302793, 35271311]; RBM42 (BioGRID) [PMID 35271311]; RBM8A (BioGRID) [PMID 35271311]; RBMX (BioGRID) [PMID 22939629]; RC3H1 (BioGRID) [PMID 30209976]; RC3H2 (BioGRID) [PMID 30209976]; RCC1L (BioGRID) [PMID 33961781]; RECQL4 (BioGRID) [PMID 29229926]; RECQL5 (BioGRID) [PMID 34079125]; REEP5 (BioGRID) [PMID 35831314]; REST (BioGRID) [PMID 27976729]; REXO4 (BioGRID) [PMID 34079125]; RFC1 (BioGRID) [PMID 34079125]; RIN3 (IntAct) [PMID 32552912]; RIOK1 (BioGRID) [PMID 21081503]; RMND5A (BioGRID) [PMID 29911972].
RPL31 interacts with RNF113A (BioGRID) [PMID 35819319]; RNF2 (BioGRID) [PMID 24457600]; RNF38 (BioGRID) [PMID 35568845]; RNF4 (BioGRID) [PMID 29180619]; RP9 (BioGRID) [PMID 34079125]; RPF1 (BioGRID) [PMID 33961781]; RPF2 (BioGRID) [PMID 33961781]; RPL10 (IntAct/BioGRID) [PMID 22939629, 26344197, 26496610]; RPL10A (IntAct/BioGRID) [PMID 22939629, 25901680, 26344197, 29143818, 35831314]; RPL10L (IntAct/BioGRID) [PMID 22939629, 25901680, 29143818]; RPL11 (IntAct/BioGRID) [PMID 22939629, 25901680, 26344197, 29143818, 35271311, 35831314]; RPL12 (BioGRID) [PMID 22939629, 26344197, 35831314]; RPL13 (IntAct/BioGRID) [PMID 25901680, 26344197, 29143818, 33961781, 35831314]; RPL13A (IntAct/BioGRID) [PMID 25901680, 26344197, 29143818]; RPL14 (IntAct/BioGRID) [PMID 22939629, 25901680, 26344197, 29143818, 34079125]; RPL15 (IntAct/BioGRID) [PMID 22939629, 25901680, 26344197, 29143818]; RPL17 (IntAct/BioGRID) [PMID 22939629, 25901680, 29143818, 34079125, 35831314]; RPL18 (IntAct/BioGRID) [PMID 22939629, 25901680, 26344197, 29143818]; RPL18A (IntAct/BioGRID) [PMID 22939629, 25901680, 26344197, 29143818]; RPL19 (IntAct/BioGRID) [PMID 22939629, 25901680, 26344197, 29143818, 33961781, 35271311]; RPL21 (IntAct/BioGRID) [PMID 22939629, 25901680, 26344197, 29143818]; RPL22 (IntAct/BioGRID) [PMID 22939629, 25901680, 26344197, 29143818, 35831314]; RPL23 (IntAct/BioGRID) [PMID 22939629, 25901680, 26344197, 29143818, 35831314]; RPL23A (IntAct/BioGRID) [PMID 22939629, 25901680, 26344197, 29143818, 35831314]; RPL24 (IntAct/BioGRID) [PMID 22939629, 25901680, 26344197, 29143818, 35831314].
RPL31 interacts with RPL26 (IntAct/BioGRID) [PMID 25901680, 29143818, 33961781]; RPL26L1 (BioGRID) [PMID 33961781]; RPL27 (IntAct/BioGRID) [PMID 22939629, 25901680, 26344197, 29143818, 35831314]; RPL27A (IntAct/BioGRID) [PMID 25901680, 26344197, 29143818]; RPL28 (IntAct) [PMID 25901680, 29143818]; RPL29 (IntAct/BioGRID) [PMID 25901680, 29143818, 35831314]; RPL3 (IntAct/BioGRID) [PMID 25901680, 26344197, 29143818]; RPL30 (IntAct/BioGRID) [PMID 22939629, 25901680, 26344197, 29143818, 35831314]; RPL32 (IntAct) [PMID 25901680, 29143818]; RPL34 (IntAct/BioGRID) [PMID 25901680, 26344197, 29143818]; RPL35 (IntAct/BioGRID) [PMID 22939629, 24981860, 25901680, 26344197, 29143818, 33961781]; RPL35A (IntAct/BioGRID) [PMID 25901680, 26344197, 29143818]; RPL36 (IntAct/BioGRID) [PMID 25901680, 26344197, 29143818]; RPL36A (IntAct) [PMID 25901680, 29143818]; RPL36AL (BioGRID) [PMID 33961781]; RPL37 (IntAct/BioGRID) [PMID 25901680, 29143818, 35831314]; RPL37A (IntAct/BioGRID) [PMID 22939629, 25901680, 26344197, 29143818]; RPL38 (IntAct/BioGRID) [PMID 25901680, 26344197, 29143818, 35831314]; RPL39 (IntAct) [PMID 25901680, 29143818]; RPL4 (IntAct/BioGRID) [PMID 22939629, 25901680, 26344197, 29143818, 35271311, 35831314]; RPL41 (IntAct) [PMID 25901680, 29143818]; RPL5 (IntAct/BioGRID) [PMID 22939629, 25901680, 26344197, 29143818, 34079125, 35271311 and 1 more]; RPL6 (IntAct/BioGRID) [PMID 22939629, 25901680, 26344197, 29143818, 35831314]; RPL7 (IntAct/BioGRID) [PMID 22939629, 25901680, 26344197, 29143818]; RPL7A (IntAct/BioGRID) [PMID 22939629, 25901680, 26344197, 29143818, 33961781, 35831314].